Transcription factor: JMJD1C (jumonji domain containing 1C)
Species: Homo sapiens
Database: TransmiR v3, literature

Activated microRNAs (5):
- hsa-mir-302a: PMID 24318875
- hsa-mir-302b: PMID 24318875
- hsa-mir-302c: PMID 24318875
- hsa-mir-302d: PMID 24318875
- hsa-mir-367: PMID 24318875
